Disease: complement component 6 deficiency
Species: Rattus norvegicus
Database: Alliance of Genome Resources disease annotations
Description: A complement deficiency that is characterized by recurrent bacterial infections, has material basis in mutation in the C6 gene.
Identifier: DOID:0060299
Synonyms: C6D; C6 Deficiency; C6-RELATED DISORDERS
Parent terms: is a complement deficiency
Evidence codes: IEA electronic annotation

Associated genes (1):
- C6 (complement C6): implicated via orthology, IEA based on C6 (Hsa)
